# PMC12227274-CUP-52-523-s001.pdf-2-MYBL1_MYBL1

Organism: Homo sapiens
Source: Harmonizome dataset Rummagene Transcription Factor Associations 2026
Set type: transcription factor
Association: gene-transcription factor associations from automated text-mining of biomedical literature
Measurement: association by text-mining

Genes (29):
NBR1 MYO18A NOTCH2 NONO NPM1 NOTCH3 NGF NACC2 NAB2 NOS1AP MYO1F NFIB MYH9 NCOA3 NGFR NAPA NKX2-5 NCOA1 NFATC2 NCOA2 NR4A3 MYH11 MYC NDE1 NF1
NIPBL NOTCH1 NIN NFASC

Study: PMC12227274
